Organism: Rattus norvegicus
Source: Gene Ontology annotations
Aspect: biological process
Evidence codes: IBA biological aspect of ancestor; IEA electronic annotation; ISO sequence orthology; ISS sequence or structural similarity

Genes annotated directly (12):
- Dclre1b: involved in, IBA; ISO
- Ercc1 (ERCC excision repair 1, endonuclease non-catalytic subunit): acts upstream of or within, ISO
- Exo5 (exonuclease 5): involved in, IBA; IEA; ISO
- Faap20 (FA core complex associated protein 20): involved in, ISS; ISO
- Fan1 (FANCD2 and FANCI associated nuclease 1): involved in, IEA; IBA; ISO
- Fancm (FA complementation group M): involved in, IBA; IEA; ISO
- Firrm (FIGNL1 interacting regulator of recombination and mitosis): involved in, ISS; ISO
- Hmces (5-hydroxymethylcytosine binding, ES cell specific): involved in, ISS; IBA; IEA; ISO
- Hrob (homologous recombination factor with OB-fold): involved in, ISS; ISO
- Nucks1 (nuclear casein kinase and cyclin-dependent kinase substrate 1): involved in, IBA; ISO
- Rad51d (RAD51 paralog D): acts upstream of or within, ISO
- Vcp (valosin-containing protein): involved in, ISS

Genes annotated directly: involved in, IBA (4):
- Dclre1a
- Dclre1c
- Fancd2 (FA complementation group D2)
- LOC120093168 (nuclear ubiquitous casein and cyclin-dependent kinase substrate 1-like)

Genes annotated directly: involved in, IEA; ISO (4):
Faap24 Rfwd3 Sprtn Xrcc3

Genes annotated directly: involved in, IEA (8):
Faap100, Fanca, Fancb, Fancc, Fance, Fancf, Fancg, Fancl

Genes annotated directly: involved in, ISO (7):
- Rad51 (RAD51 recombinase)
- Haus3 (HAUS augmin-like complex, subunit 3)
- Ercc6l2 (ERCC excision repair 6 like 2)
- Cenpx (centromere protein X)
- Poln (DNA polymerase nu)
- Fignl1 (fidgetin-like 1)
- Rad51ap1 (RAD51 associated protein 1)

Further genes annotated to more specific terms (4):
Ercc4, Ercc4l1, Mcm9, Mcm8

GO term: interstrand cross-link repair
Removal of a DNA interstrand crosslink (a covalent attachment of DNA bases on opposite strands of the DNA) and restoration of the DNA. DNA interstrand crosslinks occur when both strands of duplex DNA are covalently tethered together (e.g. by an exogenous or endogenous agent), thus preventing the strand unwinding necessary for essential DNA functions such as transcription and replication.
Identifier: GO:0036297
Synonyms: ICL repair
Parent terms: is a DNA repair
Child terms with annotated genes: recombinational interstrand cross-link repair (2); nucleotide-excision repair involved in interstrand cross-link repair (2)
